Organism: Homo sapiens
Source: miEAA, HMDD precursor

microRNAs (33):
- hsa-let-7a-5p
- hsa-mir-137
- hsa-mir-149
- hsa-mir-155
- hsa-mir-15b
- hsa-mir-182
- hsa-mir-183
- hsa-mir-185
- hsa-mir-193b
- hsa-mir-195
- hsa-mir-203a
- hsa-mir-21
- hsa-mir-214
- hsa-mir-222
- hsa-mir-23a
- hsa-mir-24-1
- hsa-mir-24-2
- hsa-mir-25
- hsa-mir-26b
- hsa-mir-29a
- hsa-mir-33a
- hsa-mir-34a
- hsa-mir-373
- hsa-mir-375
- hsa-mir-409
- hsa-mir-424
- hsa-mir-483
- hsa-mir-488
- hsa-mir-494
- hsa-mir-498
- hsa-mir-593
- hsa-mir-940
- hsa-mir-96

microRNA set: Squamous Cell Carcinoma, Tongue
